P5(WBbt:0006774)
Caenorhabditis elegans, WormEnrichr library Anatomic Associations WormBase 2018

Set type: genes associated with an anatomical structure

Genes (30):
- apr-1 (Adenomatous polyposis coli protein;Adenomatous polyposis coli protein-related protein 1)
- ceh-20 (Homeobox protein ceh-20)
- cul-2 (Cullin-2)
- cye-1 (G1/S-specific cyclin-E)
- daf-12 (Nuclear hormone receptor HR3;Nuclear hormone receptor family member daf-12)
- daf-3 (Smad protein daf-3)
- dpy-19 (C-mannosyltransferase dpy-19)
- dpy-7 (Cuticle collagen dpy-7)
- dre-1 (F-box domain-containing protein;F-box protein dre-1)
- egl-18 (Putative transcription factor egl-18)
- elt-3 (Transcription factor elt-3)
- ets-4 (Transcription factor ets-4)
- hbl-1 (C2H2-type domain-containing protein;Hunchback-like protein)
- hlh-3 (Helix-loop-helix protein 3)
- let-502 (Rho-associated protein kinase let-502)
- let-70 (Ubiquitin-conjugating enzyme E2 2)
- lin-39 (Homeobox protein lin-39)
- lpr-1 (Lipocalin domain-containing protein;Lipocln_cytosolic_FA-bd_dom domain-containing protein)
- nhr-25 (Nuclear hormone receptor family member nhr-25)
- nhr-40 (Nuclear hormone receptor family member nhr-40)
- pax-3 (Paired box protein 3 homolog)
- plx-1 (Sema domain-containing protein)
- psa-3 (Transcriptional coregulator psa-3)
- qua-1 (Protein qua-1)
- ref-2 (Zinc finger transcription factor ref-2)
- unc-40 (Netrin receptor unc-40)
- unc-6 (Netrin unc-6)
- unc-73 (CRAL-TRIO domain-containing protein;DH domain-containing protein;Rho guanine nucleotide exchange factor 26;Triple functional domain protein)
- unc-83 (KASH domain-containing protein;Nuclear migration protein unc-83)
- vab-15 (Homeobox protein vab-15)
